transcription factor TFIIIB complex
Rattus norvegicus, Gene Ontology annotations

A transcription factor complex that is involved in regulating transcription from RNA polymerase III (Pol III) promoters. TFIIIB contains the TATA-binding protein (TBP) and two Pol III-specific proteins, B'' and BRF.

Identifier: GO:0000126
Parent terms: is a RNA polymerase III transcription regulator complex
Aspect: cellular component
Evidence codes: IEA electronic annotation; ISO sequence orthology; ISS sequence or structural similarity

Genes annotated directly (3):
- Bdp1 (BDP1 general transcription factor IIIB subunit): part of, ISO
- Brf2 (BRF2 general transcription factor 3B subunit): part of, ISS; IEA; ISO
- Tbp (TATA box binding protein): part of, ISO
